Organism: Candida dubliniensis CD36
Source: Gene Ontology annotations
Aspect: molecular function
Evidence codes: IEA electronic annotation

Genes annotated directly (1):
- MPH1 (3'-5' DNA helicase): enables, IEA

GO term: four-way junction DNA binding
Binding to a DNA segment containing four-way junctions, also known as Holliday junctions, a structure where two DNA double strands are held together by reciprocal exchange of two of the four strands, one strand each from the two original helices.
Identifier: GO:0000400
Synonyms: Holliday junction binding
Parent terms: is a DNA secondary structure binding
